protein targeting to lysosome
Mus musculus, Gene Ontology annotations

The process of directing proteins towards the lysosome using signals contained within the protein.

Identifier: GO:0006622
Synonyms: protein-lysosome targeting
Parent terms: is a protein targeting to vacuole; is a lysosomal transport; is a protein localization to lysosome
Child terms with annotated genes: N-glycan processing to lysosome (1); protein targeting to lysosome involved in chaperone-mediated autophagy (4)
Aspect: biological process
Evidence codes: IBA biological aspect of ancestor; IDA direct assay; IEA electronic annotation; IMP mutant phenotype; ISO sequence orthology; ISS sequence or structural similarity; NAS non-traceable author statement

Genes annotated directly (21):
- Ap3b1 (adaptor-related protein complex 3, beta 1 subunit): acts upstream of or within, IMP PMID:14557411
- Atg14 (autophagy related 14): involved in, NAS PMID:16467569
- Becn1 (beclin 1, autophagy related): involved in, NAS PMID:16467569
- Gcc2 (GRIP and coiled-coil domain containing 2): involved in, ISS; IEA; ISO
- Igf2r (insulin-like growth factor 2 receptor): involved in, IBA
- Laptm5 (lysosomal-associated protein transmembrane 5): involved in, IDA (part of helper T cell; part of spleen) PMID:18619870; IMP (has input Cd79a; negatively regulates pre-B cell receptor expression; occurs in lysosome; has input UniProtKB:P01872; negatively regulates pre-B cell receptor expression) PMID:22949502
- Lhcgr (luteinizing hormone/choriogonadotropin receptor): involved in, ISO
- Lyset (lysosomal enzyme trafficking factor): acts upstream of or within, IMP PMID:36074821
- M6pr (mannose-6-phosphate receptor, cation dependent): involved in, IEA; IBA
- Ncoa4 (nuclear receptor coactivator 4): acts upstream of or within, ISO PMID:25327288
- Ndp (Norrie disease (pseudoglioma) (human)): acts upstream of or within, IMP PMID:28675177
- Pik3c3 (phosphatidylinositol 3-kinase catalytic subunit type 3): involved in, NAS PMID:16467569
- Pik3r4 (phosphoinositide-3-kinase regulatory subunit 4): involved in, NAS PMID:16467569
- Rab7 (RAB7, member RAS oncogene family): involved in, ISO
- Scarb2 (scavenger receptor class B, member 2): involved in, IMP (regulates transport of Gba1; part of regulation of carbohydrate catabolic process) PMID:18022370; IMP (occurs in pons; regulates transport of Gba1; occurs in midbrain; regulates transport of Gba1) PMID:25316793; IBA; IEA; 1 more
- Snx16 (sorting nexin 16): involved in, ISS; IEA; ISO
- Sorl1 (sortilin-related receptor, LDLR class A repeats-containing): involved in, ISS; IBA; IEA; ISO
- Sort1 (sortilin 1): acts upstream of or within, IMP PMID:19732768
- Vps53 (VPS53 GARP complex subunit): involved in, IMP PMID:28658628
- Vps54 (VPS54 GARP complex subunit): involved in, IMP PMID:28658628; IMP PMID:32345721
- Zfyve16 (zinc finger, FYVE domain containing 16): involved in, IBA; ISO

Genes annotated directly: involved in, IEA; ISO (5):
Ap4m1, Gga3, Hgs, Nedd4, Vps4a

Complexes and other annotated entities (1):
- Phosphatidylinositol 3-kinase complex, class III, ATG14 variant: involved in, NAS PMID:16467569

Further genes annotated to more specific terms (5):
- Clu (clusterin)
- Gnptab (N-acetylglucosamine-1-phosphate transferase, alpha and beta subunits)
- Hspa8 (heat shock protein family A (Hsp70) member 8)
- Lamp2 (lysosomal-associated membrane protein 2)
- Zdhhc12 (zinc finger, DHHC domain containing 12)
